REV1
Homo sapiens, Harmonizome dataset Pathway Commons Protein-Protein Interactions

REV1, polymerase (DNA directed). This gene encodes a protein with similarity to the S. cerevisiae mutagenesis protein Rev1. The Rev1 proteins contain a BRCT domain, which is important in protein-protein interactions. A suggested role for the human Rev1-like protein is as a scaffold that recruits DNA polymerases involved in translesion synthesis (TLS) of damaged DNA. Two alternatively spliced transcript variants that encode different proteins have been found. [provided by RefSeq, Jul 2008] (NCBI Entrez Gene Database, 51455)

Link: http://www.ncbi.nlm.nih.gov/gene/51455
Set type: interacting protein
Association: protein-protein associations from low-throughput or high-throughput protein-protein interaction data
Measurement: association by data aggregation

Genes (21):
- POLH (DNA polymerase eta)
- UBC (ubiquitin C)
- RAD18 (RAD18 E3 ubiquitin protein ligase)
- PCNA (proliferating cell nuclear antigen)
- POLDIP2 (DNA polymerase delta interacting protein 2)
- FAAP20 (FA core complex associated protein 20)
- POLK (DNA polymerase kappa)
- MAD2L2 (mitotic arrest deficient 2 like 2)
- POLI (DNA polymerase iota)
- MSH2 (mutS homolog 2)
- TUBB (tubulin beta class I)
- POLD3 (DNA polymerase delta 3, accessory subunit)
- BRCA1 (BRCA1 DNA repair associated)
- REV3L (REV3 like, DNA directed polymerase zeta catalytic subunit)
- POLL (DNA polymerase lambda)
- UBE2B (ubiquitin conjugating enzyme E2 B)
- HSP90AB1 (heat shock protein 90 alpha family class B member 1)
- FHL2 (four and a half LIM domains 2)
- CDC27 (cell division cycle 27)
- HSP90AA1 (heat shock protein 90 alpha family class A member 1)
- UBE2A (ubiquitin conjugating enzyme E2 A)
